# Proteins Involved in Osteoporosis

Organism: Homo sapiens
Source: Enrichr library Elsevier Pathway Collection
Set type: genes taking part in a curated pathway
Resource: http://www.transgene.ru/disease-pathways/

Genes (100):
- VKORC1 (vitamin K epoxide reductase complex subunit 1)
- EXT1 (exostosin glycosyltransferase 1)
- NFATC1 (nuclear factor of activated T cells 1)
- AVP (arginine vasopressin)
- ESR2 (estrogen receptor 2)
- SHBG (sex hormone binding globulin)
- PRL (prolactin)
- IL1RN (interleukin 1 receptor antagonist)
- TNF (tumor necrosis factor)
- ACE (angiotensin I converting enzyme)
- BGLAP (bone gamma-carboxyglutamate protein)
- MTHFR (methylenetetrahydrofolate reductase)
- IL3 (interleukin 3)
- PTGS2 (prostaglandin-endoperoxide synthase 2)
- COL1A1 (collagen type I alpha 1 chain)
- TNFRSF11A (TNF receptor superfamily member 11a)
- AGT (angiotensinogen)
- VDR (vitamin D receptor)
- ESR1 (estrogen receptor 1)
- LRP5 (LDL receptor related protein 5)
- TNFSF11 (TNF superfamily member 11)
- PTH1R (parathyroid hormone 1 receptor)
- INS (insulin)
- BMND6 (Bone mineral density QTL 6)
- IRS1 (insulin receptor substrate 1)
- SOST (sclerostin)
- IL6 (interleukin 6)
- IRAK3 (interleukin 1 receptor associated kinase 3)
- SPP1 (secreted phosphoprotein 1)
- GGCX (gamma-glutamyl carboxylase)
- LTF (lactotransferrin)
- ADIPOQ (adiponectin, C1Q and collagen domain containing)
- NPPC (natriuretic peptide C)
- ROCK1 (Rho associated coiled-coil containing protein kinase 1)
- HSD11B1 (hydroxysteroid 11-beta dehydrogenase 1)
- IL10 (interleukin 10)
- PTH (parathyroid hormone)
- DUSP1 (dual specificity phosphatase 1)
- CTSB (cathepsin B)
- GIP (gastric inhibitory polypeptide)
- PAPPA (pappalysin 1)
- SIRT1 (sirtuin 1)
- LEP (leptin)
- DKK1 (dickkopf Wnt signaling pathway inhibitor 1)
- CYP19A1 (cytochrome P450 family 19 subfamily A member 1)
- ICAM1 (intercellular adhesion molecule 1)
- GNRH1 (gonadotropin releasing hormone 1)
- IGFBP3 (insulin like growth factor binding protein 3)
- KL (klotho)
- MIR2861 (microRNA 2861)
- P2RX7 (purinergic receptor P2X 7)
- HAMP (hepcidin antimicrobial peptide)
- IL33 (interleukin 33)
- GDF2 (growth differentiation factor 2)
- RUNX2 (RUNX family transcription factor 2)
- SRD5A1 (steroid 5 alpha-reductase 1)
- IL1B (interleukin 1 beta)
- ABCB1 (ATP binding cassette subfamily B member 1)
- IL7 (interleukin 7)
- IGF1 (insulin like growth factor 1)
- PDE4A (phosphodiesterase 4A)
- CTNNB1 (catenin beta 1)
- CNR1 (cannabinoid receptor 1)
- CSF3 (colony stimulating factor 3)
- TGFB1 (transforming growth factor beta 1)
- SP1 (Sp1 transcription factor)
- TNFRSF6B (TNF receptor superfamily member 6b)
- OXT (oxytocin/neurophysin I prepropeptide)
- CFTR (CF transmembrane conductance regulator)
- TGFB2 (transforming growth factor beta 2)
- LRP6 (LDL receptor related protein 6)
- NCOA2 (nuclear receptor coactivator 2)
- CALCA (calcitonin related polypeptide alpha)
- CASR (calcium sensing receptor)
- BMP2 (bone morphogenetic protein 2)
- MIF (macrophage migration inhibitory factor)
- PTHLH (parathyroid hormone like hormone)
- CYLD (CYLD lysine 63 deubiquitinase)
- TAC1 (tachykinin precursor 1)
- GSK3B (glycogen synthase kinase 3 beta)
- CAT (catalase)
- SRC (SRC proto-oncogene, non-receptor tyrosine kinase)
- TSHR (thyroid stimulating hormone receptor)
- HMGCR (3-hydroxy-3-methylglutaryl-CoA reductase)
- IL17A (interleukin 17A)
- IL33R (interleukin 33 receptor)
- OXTR (oxytocin receptor)
- PPP3CA (protein phosphatase 3 catalytic subunit alpha)
- CLCN7 (Cl-/H+ antiporter 7)
- IL11 (interleukin 11)
- SMAD1 (SMAD family member 1)
- NR3C1 (nuclear receptor subfamily 3 group C member 1)
- NOS2 (nitric oxide synthase 2)
- TNFRSF11B (TNF receptor superfamily member 11b)
- RGN (regucalcin)
- GH1 (growth hormone 1)
- FGF2 (fibroblast growth factor 2)
- VEGFA (vascular endothelial growth factor A)
- CALCR (calcitonin receptor)
- CTSK (cathepsin K)
